Organism: Mus musculus
Source: miEAA, NPInter mature

microRNAs (8):
- mmu-miR-1193-3p
- mmu-miR-139-5p
- mmu-miR-338-3p
- mmu-miR-379-5p
- mmu-miR-423-3p
- mmu-miR-497a-5p
- mmu-miR-6901-5p
- mmu-miR-6921-5p

microRNA set: NONMMUG025926
